cellular response to alkaloid
Bos taurus, Gene Ontology annotations

Any process that results in a change in state or activity of a cell (in terms of movement, secretion, enzyme production, gene expression, etc.) as a result of an alkaloid stimulus. Alkaloids are a large group of nitrogenous substances found in naturally in plants, many of which have extracts that are pharmacologically active.

Identifier: GO:0071312
Parent terms: is a response to alkaloid; is a cellular response to nitrogen compound
Child terms with annotated genes: cellular response to caffeine (3); cellular response to cocaine (3); cellular response to isoquinoline alkaloid (2); cellular response to staurosporine (2); cellular response to camptothecin (2)
Aspect: biological process
Evidence codes: IBA biological aspect of ancestor; IEA electronic annotation

Genes annotated directly (2):
- HTR1B (5-hydroxytryptamine receptor 1B): involved in, IEA
- PPP1R1B (protein phosphatase 1 regulatory inhibitor subunit 1B): involved in, IBA

Further genes annotated to more specific terms (12):
BLM, CASP3, CASP7, LOC783879, OPRM1, PPP1R9B, RAD51, RYR1, RYR2, SLC1A1, SLC1A3, TGM2
